desmosome organization
Mus musculus, Gene Ontology annotations

A process that is carried out at the cellular level which results in the assembly, arrangement of constituent parts, or disassembly of a desmosome. A desmosome is a patch-like intercellular junction found in vertebrate tissues, consisting of parallel zones of two cell membranes, separated by an space of 25-35 nm, and having dense fibrillar plaques in the subjacent cytoplasm.

Identifier: GO:0002934
Parent terms: is a cell-cell junction organization
Child terms with annotated genes: desmosome assembly (8); desmosome maintenance (3); desmosome disassembly (1)
Aspect: biological process
Evidence codes: IBA biological aspect of ancestor; IEA electronic annotation; IMP mutant phenotype; ISO sequence orthology

Genes annotated directly (8):
- Dsg2 (desmoglein 2): involved in, IEA; ISO
- Dsp (desmoplakin): acts upstream of or within, IMP (occurs in mouse) PMID:9864371 | involved in, IMP PMID:16917092; IMP PMID:17227889
- Grhl1 (grainyhead like transcription factor 1): acts upstream of or within, IMP PMID:24586629
- Kprp (keratinocyte expressed, proline-rich): acts upstream of or within, IMP PMID:30905808
- Nectin1 (nectin cell adhesion molecule 1): acts upstream of or within, IMP PMID:18703497
- Perp (PERP, TP53 apoptosis effector): acts upstream of or within, IMP PMID:21285247
- Pkp2 (plakophilin 2): involved in, IBA
- Pkp3 (plakophilin 3): involved in, IMP PMID:18079750

Further genes annotated to more specific terms (7):
- Prkca (protein kinase C, alpha)
- Snai2 (snail family zinc finger 2)
- Jup (junction plakoglobin)
- Cdh1 (cadherin 1)
- Dsg3 (desmoglein 3)
- Dsc1 (desmocollin 1)
- Pkp1 (plakophilin 1)
